Transcription factor: TCF21 (transcription factor 21)
Species: Homo sapiens
Database: ChEA3 tissue library, muscle
Content: genes co-expressed with the factor in samples of this tissue

Co-expressed genes (300):
QSOX1, NKX6-1, MRGPRF, PLEKHO2, CAMK2N1, FOXF2, LTBP4, ADM, C1S, C1R, LRRN4CL, RECK, NR2F1, FGFR1, CTSK, GPNMB, PLPP3, MMP2, OSR2, PODN, PRSS12, TIMP2, TWIST2, CLDN23, ADGRD1,
ADAM33, ADAMTS8, SERPING1, GRK5, RP5-1024G6.9, NTN1, GDF10, ELANE, PGM5P4, TWSG1, NBL1, PIANP, TMEM35A, RPS6KA2, BDKRB2, RSPO1, ANKRD53, RP11-579D7.8, NUMBL, ZFP36L2, IGFBP4, MFAP4, SPON2, TBC1D2B, EPHB6,
SSH3, DCN, DEPP1, PCDHGA12, RARRES1, F2RL2, SOCS1, CYBRD1, SCPEP1, BMP4, LAYN, NPM2, LRRC18, C14orf132, GREM1, NFATC4, PIK3IP1, MAPK10, PRELP, MAN2B1, SVEP1, MXRA8, ATP6V0CP3, LLNLR-271C9.1, ABCC1,
CACNB3, S1PR2, CLIP3, ATP8B2, CPA6, SOD3, CES1, SMIM43, RASL11A, GUCY1B1, EPAS1, DENND2A, FOXF1, ADH1B, SNX33, LRP10, PRRT1, NFE2L2, STOM, SGSH, CLIC6, C1RL, FAM86GP, CDIPT, MYO1D,
EMILIN1, RP11-18O15.1, RAB3IL1, PCOLCE, CTSA, CD81, EHBP1, FMOD, PCSK2, NPR2, IL15RA, FOXQ1, SMPDL3A, HPS1, NCAM2, TPP1, CBLN3, GRN, FBLN5, CD302, STEAP1, HS1BP3, CLCA2, PERP, MAPK3,
STAT6, SLC67A1-AS, MOXD1, IGSF10, PLXNC1, ANXA4, USP44, CABLES1, ITIH5, RIPOR3, FBLN1, SHC3, VSIR, MAP3K12, RARG, CD248, VAT1, CHI3L2, CREBL2, MDGA1, DIPK1A, G6PD, PPM1M, CTSO, GSTM5,
CALHM2, KANK2, MAPK7, VAMP4, EVA1B, AC234582.1, KDSR, ARHGAP20, B3GALT4, GLMP, FAXDC2, IRX2-DT, AADACL4, ACKR4, NAALADL1, PEPD, LITAF, MGAT4B, LPAR1, CXCL12, FIBIN, OSBPL5, SEPTIN10P1, TMEM198B, CDC42EP4,
RAI2, HR, LTBR, SLC2A10, ANGPTL2, TNFRSF1A, BASP1, FAM107B, WASHC2A, SMPD1, TMEM47, LSAMP, ADH5, CYGB, GJC2, GJD3, FCGRT, SLC45A1, PIP5K1C, OLFML1, ST6GALNAC6, C6orf89, PCDHGB7, ZFYVE21, MUC1,
TMEM119, MTX1LP, CYP2U1, MAN2B2, PLXNB1, ZDHHC1, FAM180A, RAB29, RP11-100G15.7, DRAM1, EPS8L2, GTF2IP4, STS, FTH1, KCND1, PSAP, ADGRA2, SLC2A12, NIPAL3, ROR2, CRTAP, LGALS3, ATP5PBP5, LXN, ITM2B,
TBX2, MXD4, ERMAP, JDP2, PALM, CEMIP, HEBP1, CAPN5, HHEX, EML3, PCDHGC3, GNL1, CYB5R3, EHD2, TPST1, FTL, UNC119B, SNX9, MROH6, AKAP12, TRIOBP, IL1R1, SEMA3B, SELENOP, ANKDD1A,
ZDHHC7, TRBV7-9, CPE, HGSNAT, SLC51B, SLC9A9, ABC13-48559800H2.1, HIGD1AP11, RDH10, RAB13, SORBS3, NADK, PIK3R2, PPL, CNOT12, OR7E102P, RP4-640E24.1, PLEKHM1, MGAT1, IDUA, PRDM6, IRAG1, SLC8B1, TMED10P2, NHLRC4,
TRBV5-8, CRYGN, RP11-345F18.1, HEXB, FEZ1, RP11-157J24.1, CYP3A7, CCBE1, ACOT12, LRRC43, GPR137B, APPL2, RP11-848P1.7, PXK, ANKRD33B, ETHE1, XG, ROM1, STXBP1, TNFSF12, CLU, ABR, EFEMP2, CNP, CCDC80
